Regulon: HCA2 binding targets (part 1 of 4)
Species: Arabidopsis thaliana
Database: Plant Cistrome DAP-seq (O'Malley et al. 2016)
Family: C2C2dof
Product: Dof-type zinc finger DNA-binding family protein
GEO sample: GSM1925186
Assay: DAP-seq on native, methylated leaf genomic DNA
Peaks: 29881
Target rule: peak summit from 1,000 bp upstream to 200 bp downstream of the gene start

Genes with a peak near their start (10112):
3BETAHSD/D1, 3xHMG-box1, 4CL1, 4CL8, A/N-InvB, A/N-InvC, AAC1, AACT1, AAE11, AAE12, AAE13, AAE16, AAE17, AAP3, AAP7, AAPT2, AARE, AAS, AATP1, ABA4, ABAP1, ABCA1, ABCA10, ABCA11, ABCA12,
ABCA3, ABCA7, ABCA9, ABCB1, ABCB11, ABCB12, ABCB15, ABCB18, ABCB19, ABCB24, ABCB27, ABCB28, ABCB6, ABCC11, ABCC13, ABCC3, ABCC4, ABCC5, ABCD1, ABCG1, ABCG10, ABCG11, ABCG14, ABCG15, ABCG18,
ABCG2, ABCG21, ABCG22, ABCG25, ABCG3, ABCG30, ABCG5, ABCG6, ABCG9, ABCI14, ABCI16, ABCI18, ABCI9, ABF2, ABH1, ABI1, ABI2, ABI3, ABIL2, ABO3, ABO5, ACA1, ACA10, ACA11, ACA2,
ACA3, ACA7, ACAT2, ACBP1, ACBP2, ACBP3, ACD2, ACDO1, ACHT4, ACHT5, ACI1, ACL, ACL5, ACLB-1, ACO1, ACR1, ACR10, ACR11, ACR12, ACR4, ACR5, ACR8, ACS, ACS10, ACS11,
ACS7, ACT1, ACT12, ACT8, ACT9, ACX4, ACX5, ACYB-2, ADCL, ADF1, ADF5, ADF9, ADG1, ADK1, ADK2, ADNT1, ADR1, ADR1-L2, ADS1, ADS2, ADT2, AER, AFB4, AFB5, AFH1,
AFP2, AFP3, AGAL1, AGAL2, AGB1, AGC1.7, AGC2-1, AGD1, AGD13, AGD2, AGD6, AGD8, AGD9, AGF2, AGG2, AGL103, AGL13, AGL14, AGL15, AGL18, AGL20, AGL21, AGL23, AGL24, AGL28,
AGL33, AGL34, AGL41, AGL42, AGL48, AGL53, AGL55, AGL56, AGL58, AGL6, AGL61, AGL62, AGL65, AGL66, AGL71, AGL72, AGL79, AGL85, AGL86, AGL90, AGL92, AGL94, AGL95, AGL97, AGO10,
AGO2, AGO3, AGO5, AGO9, AGP1, AGP10, AGP12, AGP13, AGP15, AGP18, AGP2, AGP20, AGP21, AGP23, AGP24, AGP26, AGP27, AGP31, AGP41, AGP5, AGP6, AGP9, AGT3, AHG1, AHL1,
AHL18, AHL19, AHL22, AHP1, AHP3, AHP4, AIF1, AIG2, AIG2L, AIL6, AIL7, AILP1, AIM1, AIP2, AIR3, AIR9, AIRP2, AKINBETA1, AKR4C8, AL4, AL5, AL6, AL7, ALA1, ALA2,
AlaAT1, ALB3, ALB4, ALD1, ALDH10A8, ALDH12A1, ALDH2B4, ALDH2B7, ALDH3H1, ALDH3I1, ALE1, ALE2, ALG10, ALIS1, ALL1, ALMT12, ALMT9, ALN, alpha-ADR, ALPHA-SNAP1, ALPHA-SNAP2, ALY1, AMI1, AMSH2, AMT1;2,
AMY2, AMY3, ANAC087, ANL2, ANN6, ANNAT2, ANNAT3, ANNAT4, ANNAT7, ANT, ANTR2, ANX2, AO, AO1, AOAT2, AOS, AOX1C, AOX2, AP19, AP2, AP3, AP4.3A, APC2, APC8, APD2,
APG2, APG3, APG7, APG9, APK1A, APK2B, APK3, APL, APL4, APO1, APO4, APR2, APRL6, APRL7, APRR2, APS2, APT4, APY1, AQI, AR401, ARA-2, ARA4, ARA6, ARAB-1, ARABIDILLO-1,
ARABIDILLO-2, ARAC9, ARASP, ARCK1, ARD3, AREB3, ARF10, ARF11, ARF13, ARF16, ARF17, ARF19, ARF2, ARF23, ARF3, ARF4, ARF9, ARFB1A, ARFB1B, ARGAH1, ARI10, ARI15, ARI16, ARI5, ARI8,
ARI9, ARIA, ARK3, ARL, ARL2, ARLA1C, ARLA1D, ARO1, ARO2, ARO4, ARP1, ARP4, ARP9, ARPC1A, ARR11, ARR15, ARR3, ARR7, ARR9, AS1, AS2, ASA1, ASD2, ASE2, ASF1B,
ASG5, ASG8, ASHH1, ASHH4, ASN3, ASP1, ASPGA1, ASPGB1, ASY3, AT-HSFA7B, AT-HSFB2B, AT-P4H-1, At17.1, AT1G01240, AT1G01250, AT1G01260, AT1G01300, AT1G01305, AT1G01320, AT1G01390, AT1G01500, AT1G01570, AT1G01710, AT1G01830, AT1G01840,
AT1G02020, AT1G02060, AT1G02070, AT1G02074, AT1G02110, AT1G02150, AT1G02260, AT1G02320, AT1G02360, AT1G02370, AT1G02380, AT1G02391, AT1G02470, AT1G02540, AT1G02550, AT1G02610, AT1G02620, AT1G02650, AT1G02660, AT1G02710, AT1G02740, AT1G02770, AT1G02890, AT1G03040, AT1G03050,
AT1G03210, AT1G03220, AT1G03260, AT1G03270, AT1G03280, AT1G03320, AT1G03370, AT1G03440, AT1G03457, AT1G03540, AT1G03560, AT1G03590, AT1G03620, AT1G03720, AT1G03730, AT1G03743, AT1G03746, AT1G03820, AT1G03830, AT1G03920, AT1G03982, AT1G04000, AT1G04030, AT1G04200, AT1G04210,
AT1G04290, AT1G04300, AT1G04320, AT1G04330, AT1G04340, AT1G04350, AT1G04380, AT1G04430, AT1G04501, AT1G04555, AT1G04570, AT1G04645, AT1G04660, AT1G04684, AT1G04880, AT1G04900, AT1G04985, AT1G04990, AT1G05060, AT1G05085, AT1G05120, AT1G05150, AT1G05240, AT1G05280, AT1G05290,
AT1G05310, AT1G05320, AT1G05330, AT1G05340, AT1G05400, AT1G05450, AT1G05520, AT1G05540, AT1G05550, AT1G05577, AT1G05640, AT1G05650, AT1G05670, AT1G05710, AT1G05790, AT1G05805, AT1G05910, AT1G05920, AT1G05950, AT1G06020, AT1G06050, AT1G06060, AT1G06100, AT1G06137, AT1G06148,
AT1G06149, AT1G06170, AT1G06210, AT1G06340, AT1G06360, AT1G06440, AT1G06450, AT1G06475, AT1G06510, AT1G06550, AT1G06560, AT1G06590, AT1G06610, AT1G06620, AT1G06690, AT1G06710, AT1G06810, AT1G06840, AT1G06880, AT1G06890, AT1G06900, AT1G06925, AT1G07030, AT1G07040, AT1G07100,
AT1G07120, AT1G07128, AT1G07135, AT1G07160, AT1G07170, AT1G07190, AT1G07200, AT1G07210, AT1G07220, AT1G07280, AT1G07300, AT1G07380, AT1G07470, AT1G07473, AT1G07476, AT1G07480, AT1G07520, AT1G07580, AT1G07650, AT1G07680, AT1G07690, AT1G07700, AT1G07710, AT1G07760, AT1G07850,
AT1G07870, AT1G08032, AT1G08035, AT1G08050, AT1G08160, AT1G08165, AT1G08315, AT1G08340, AT1G08400, AT1G08410, AT1G08710, AT1G08760, AT1G08890, AT1G08910, AT1G08940, AT1G09040, AT1G09250, AT1G09290, AT1G09320, AT1G09400, AT1G09410, AT1G09440, AT1G09460, AT1G09470, AT1G09480,
AT1G09500, AT1G09510, AT1G09550, AT1G09575, AT1G09580, AT1G09625, AT1G09645, AT1G09660, AT1G09665, AT1G09710, AT1G09812, AT1G09880, AT1G09980, AT1G10020, AT1G10040, AT1G10050, AT1G10095, AT1G10120, AT1G10140, AT1G10350, AT1G10585, AT1G10590, AT1G10610, AT1G10717, AT1G10740,
AT1G10750, AT1G10780, AT1G10790, AT1G10800, AT1G10810, AT1G11030, AT1G11060, AT1G11070, AT1G11090, AT1G11112, AT1G11120, AT1G11160, AT1G11170, AT1G11175, AT1G11185, AT1G11210, AT1G11220, AT1G11240, AT1G11362, AT1G11370, AT1G11380, AT1G11550, AT1G11572, AT1G11660, AT1G11670,
AT1G11710, AT1G11730, AT1G11780, AT1G11820, AT1G11925, AT1G11940, AT1G11950, AT1G11960, AT1G11970, AT1G12000, AT1G12050, AT1G12070, AT1G12080, AT1G12120, AT1G12130, AT1G12170, AT1G12180, AT1G12190, AT1G12330, AT1G12380, AT1G12423, AT1G12440, AT1G12450, AT1G12490, AT1G12600,
AT1G12620, AT1G12760, AT1G12805, AT1G12810, AT1G12930, AT1G13000, AT1G13010, AT1G13040, AT1G13195, AT1G13230, AT1G13360, AT1G13380, AT1G13470, AT1G13480, AT1G13485, AT1G13520, AT1G13570, AT1G13605, AT1G13607, AT1G13608, AT1G13610, AT1G13630, AT1G13635, AT1G13670, AT1G13830,
AT1G13920, AT1G13930, AT1G13940, AT1G14040, AT1G14180, AT1G14200, AT1G14205, AT1G14260, AT1G14330, AT1G14340, AT1G14390, AT1G14455, AT1G14460, AT1G14470, AT1G14480, AT1G14518, AT1G14580, AT1G14630, AT1G14686, AT1G14688, AT1G14710, AT1G14730, AT1G14755, AT1G14770, AT1G14820,
AT1G14910, AT1G14990, AT1G15060, AT1G15090, AT1G15240, AT1G15330, AT1G15370, AT1G15420, AT1G15430, AT1G15450, AT1G15490, AT1G15640, AT1G15650, AT1G15670, AT1G15730, AT1G15740, AT1G15757, AT1G15760, AT1G15772, AT1G15850, AT1G15860, AT1G15920, AT1G15970, AT1G16210, AT1G16220,
AT1G16310, AT1G16430, AT1G16500, AT1G16515, AT1G16520, AT1G16630, AT1G16635, AT1G16640, AT1G16650, AT1G16670, AT1G16680, AT1G16750, AT1G16760, AT1G16840, AT1G16870, AT1G16940, AT1G17080, AT1G17145, AT1G17150, AT1G17230, AT1G17300, AT1G17340, AT1G17450, AT1G17490, AT1G17500,
AT1G17510, AT1G17570, AT1G17665, AT1G17744, AT1G17780, AT1G17830, AT1G17930, AT1G17940, AT1G17960, AT1G17970, AT1G18070, AT1G18090, AT1G18210, AT1G18265, AT1G18270, AT1G18280, AT1G18290, AT1G18340, AT1G18382, AT1G18415, AT1G18430, AT1G18440, AT1G18460, AT1G18470, AT1G18530,
AT1G18610, AT1G18660, AT1G18720, AT1G18740, AT1G18745, AT1G18770, AT1G18773, AT1G18810, AT1G18871, AT1G18950, AT1G19000, AT1G19010, AT1G19115, AT1G19160, AT1G19170, AT1G19320, AT1G19330, AT1G19340, AT1G19370, AT1G19430, AT1G19480, AT1G19500, AT1G19530, AT1G19600, AT1G19840,
AT1G19880, AT1G19930, AT1G20015, AT1G20120, AT1G20135, AT1G20170, AT1G20180, AT1G20210, AT1G20220, AT1G20360, AT1G20380, AT1G20400, AT1G20405, AT1G20500, AT1G20530, AT1G20540, AT1G20550, AT1G20640, AT1G20670, AT1G20680, AT1G20690, AT1G20735, AT1G20750, AT1G20760, AT1G20800,
AT1G20810, AT1G20823, AT1G20870, AT1G20890, AT1G20910, AT1G20940, AT1G20970, AT1G21000, AT1G21060, AT1G21090, AT1G21140, AT1G21327, AT1G21350, AT1G21380, AT1G21400, AT1G21500, AT1G21510, AT1G21520, AT1G21528, AT1G21530, AT1G21651, AT1G21660, AT1G21670, AT1G21740, AT1G21800,
AT1G21810, AT1G21830, AT1G21835, AT1G21960, AT1G21975, AT1G21990, AT1G22060, AT1G22065, AT1G22110, AT1G22160, AT1G22170, AT1G22180, AT1G22190, AT1G22230, AT1G22330, AT1G22410, AT1G22420, AT1G22440, AT1G22460, AT1G22490, AT1G22610, AT1G22700, AT1G22720, AT1G22730, AT1G22882,
AT1G22930, AT1G22970, AT1G22980, AT1G23000, AT1G23030, AT1G23050, AT1G23070, AT1G23074, AT1G23130, AT1G23149, AT1G23150, AT1G23180, AT1G23201, AT1G23270, AT1G23440, AT1G23450, AT1G23460, AT1G23520, AT1G23530, AT1G23560, AT1G23700, AT1G23910, AT1G23940, AT1G24000, AT1G24090,
AT1G24095, AT1G24130, AT1G24148, AT1G24200, AT1G24210, AT1G24256, AT1G24300, AT1G24310, AT1G24320, AT1G24330, AT1G24388, AT1G24420, AT1G24570, AT1G24575, AT1G24577, AT1G24600, AT1G24650, AT1G24735, AT1G25230, AT1G25300, AT1G25320, AT1G25370, AT1G25390, AT1G25472, AT1G25500,
AT1G25530, AT1G25550, AT1G25570, AT1G26180, AT1G26190, AT1G26235, AT1G26450, AT1G26470, AT1G26550, AT1G26558, AT1G26580, AT1G26590, AT1G26610, AT1G26660, AT1G26680, AT1G26720, AT1G26761, AT1G26790, AT1G26796, AT1G26798, AT1G26799, AT1G26850, AT1G26921, AT1G26930, AT1G26970,
AT1G27000, AT1G27050, AT1G27135, AT1G27160, AT1G27170, AT1G27190, AT1G27200, AT1G27210, AT1G27220, AT1G27240, AT1G27250, AT1G27290, AT1G27330, AT1G27385, AT1G27430, AT1G27461, AT1G27520, AT1G27565, AT1G27595, AT1G27670, AT1G27690, AT1G27750, AT1G27752, AT1G27890, AT1G27900,
AT1G27921, AT1G28000, AT1G28007, AT1G28030, AT1G28060, AT1G28080, AT1G28090, AT1G28100, AT1G28120, AT1G28160, AT1G28180, AT1G28190, AT1G28305, AT1G28306, AT1G28395, AT1G28400, AT1G28500, AT1G28510, AT1G28570, AT1G28580, AT1G28630, AT1G28710, AT1G28740, AT1G28750, AT1G28760,
AT1G29010, AT1G29160, AT1G29240, AT1G29290, AT1G29320, AT1G29357, AT1G29370, AT1G29380, AT1G29520, AT1G29560, AT1G29640, AT1G29660, AT1G29670, AT1G29730, AT1G29785, AT1G29790, AT1G29810, AT1G29820, AT1G29850, AT1G29950, AT1G29951, AT1G29952, AT1G29965, AT1G29980, AT1G30016,
AT1G30050, AT1G30070, AT1G30080, AT1G30170, AT1G30250, AT1G30280, AT1G30282, AT1G30320, AT1G30470, AT1G30540, AT1G30550, AT1G30600, AT1G30660, AT1G30740, AT1G30780, AT1G30820, AT1G30860, AT1G30910, AT1G30972, AT1G31040, AT1G31050, AT1G31150, AT1G31240, AT1G31250, AT1G31300,
AT1G31310, AT1G31319, AT1G31410, AT1G31430, AT1G31440, AT1G31500, AT1G31510, AT1G31540, AT1G31550, AT1G31660, AT1G31760, AT1G31772, AT1G31850, AT1G31910, AT1G31940, AT1G32020, AT1G32090, AT1G32120, AT1G32140, AT1G32172, AT1G32280, AT1G32290, AT1G32360, AT1G32415, AT1G32460,
AT1G32470, AT1G32585, AT1G32670, AT1G32740, AT1G32780, AT1G32860, AT1G32928, AT1G32930, AT1G32980, AT1G33050, AT1G33100, AT1G33110, AT1G33170, AT1G33250, AT1G33340, AT1G33440, AT1G33475, AT1G33480, AT1G33607, AT1G33612, AT1G33680, AT1G33710, AT1G33770, AT1G33790, AT1G33830,
AT1G33840, AT1G33900, AT1G33910, AT1G33950, AT1G34010, AT1G34050, AT1G34150, AT1G34200, AT1G34270, AT1G34320, AT1G34360, AT1G34419, AT1G34420, AT1G34500, AT1G34560, AT1G34575, AT1G34640, AT1G34750, AT1G35150, AT1G35190, AT1G35255, AT1G35330, AT1G35350, AT1G35410, AT1G35420,
AT1G35625, AT1G35660, AT1G35830, AT1G35890, AT1G36050, AT1G36070, AT1G36100, AT1G36230, AT1G36240, AT1G36350, AT1G36380, AT1G36622, AT1G36675, AT1G36730, AT1G36732, AT1G36920, AT1G36922, AT1G36925, AT1G36942, AT1G36950, AT1G36970, AT1G36980, AT1G42430, AT1G42440, AT1G42700,
AT1G42980, AT1G43000, AT1G43010, AT1G43140, AT1G43145, AT1G43171, AT1G43624, AT1G43666, AT1G43680, AT1G43690, AT1G43810, AT1G43910, AT1G44020, AT1G44120, AT1G44160, AT1G44542, AT1G44608, AT1G44740, AT1G44790, AT1G44820, AT1G44830, AT1G44890, AT1G45010, AT1G45100, AT1G45150,
AT1G45160, AT1G45165, AT1G45170, AT1G45180, AT1G45332, AT1G45403, AT1G46840, AT1G47271, AT1G47278, AT1G47300, AT1G47310, AT1G47317, AT1G47330, AT1G47340, AT1G47370, AT1G47390, AT1G47395, AT1G47450, AT1G47470, AT1G47495, AT1G47497, AT1G47670, AT1G47680, AT1G47730, AT1G47740,
AT1G47765, AT1G47780, AT1G47810, AT1G47885, AT1G47900, AT1G47915, AT1G47920, AT1G47970, AT1G48040, AT1G48070, AT1G48080, AT1G48090, AT1G48180, AT1G48190, AT1G48195, AT1G48200, AT1G48210, AT1G48220, AT1G48400, AT1G48510, AT1G48530, AT1G48540, AT1G48580, AT1G48590, AT1G48610,
AT1G48730, AT1G48745, AT1G48750, AT1G48830, AT1G48840, AT1G48870, AT1G48900, AT1G48970, AT1G48980, AT1G49030, AT1G49032, AT1G49050, AT1G49140, AT1G49150, AT1G49170, AT1G49200, AT1G49210, AT1G49230, AT1G49260, AT1G49310, AT1G49360, AT1G49405, AT1G49420, AT1G49470, AT1G49475,
AT1G49500, AT1G49560, AT1G49580, AT1G49610, AT1G49790, AT1G49800, AT1G49830, AT1G49832, AT1G49990, AT1G50020, AT1G50040, AT1G50060, AT1G50080, AT1G50100, AT1G50110, AT1G50120, AT1G50325, AT1G50380, AT1G50470, AT1G50570, AT1G50603, AT1G50660, AT1G50670, AT1G50691, AT1G50730,
AT1G50750, AT1G50760, AT1G50820, AT1G50830, AT1G50930, AT1G50950, AT1G50954, AT1G50980, AT1G51110, AT1G51130, AT1G51200, AT1G51240, AT1G51290, AT1G51300, AT1G51310, AT1G51340, AT1G51350, AT1G51355, AT1G51380, AT1G51400, AT1G51405, AT1G51520, AT1G51530, AT1G51538, AT1G51570,
AT1G51580, AT1G51610, AT1G51645, AT1G51720, AT1G51730, AT1G51790, AT1G51805, AT1G51890, AT1G51970, AT1G52050, AT1G52060, AT1G52110, AT1G52140, AT1G52191, AT1G52300, AT1G52315, AT1G52320, AT1G52342, AT1G52350, AT1G52360, AT1G52420, AT1G52460, AT1G52490, AT1G52565, AT1G52695,
AT1G52750, AT1G52820, AT1G52857, AT1G53010, AT1G53023, AT1G53030, AT1G53035, AT1G53039, AT1G53040, AT1G53060, AT1G53070, AT1G53120, AT1G53163, AT1G53260, AT1G53265, AT1G53282, AT1G53285, AT1G53290, AT1G53325, AT1G53330, AT1G53345, AT1G53360, AT1G53400, AT1G53430, AT1G53440,
AT1G53610, AT1G53625, AT1G53633, AT1G53645, AT1G53660, AT1G53705, AT1G53770, AT1G53780, AT1G53785, AT1G53790, AT1G53980, AT1G54010, AT1G54020, AT1G54095, AT1G54217, AT1G54220, AT1G54230, AT1G54240, AT1G54310, AT1G54440, AT1G54460, AT1G54540, AT1G54550, AT1G54700, AT1G54775,
AT1G54790, AT1G54820, AT1G54850, AT1G54950, AT1G54980, AT1G55050, AT1G55160, AT1G55170, AT1G55200, AT1G55210, AT1G55265, AT1G55270, AT1G55360, AT1G55380, AT1G55430, AT1G55450, AT1G55460, AT1G55475, AT1G55525, AT1G55550, AT1G55590, AT1G55615, AT1G55650, AT1G55675, AT1G55680,
AT1G55760, AT1G55800, AT1G55840, AT1G55930, AT1G55950, AT1G55960, AT1G56145, AT1G56210, AT1G56230, AT1G56290, AT1G56400, AT1G56415, AT1G56418, AT1G56553, AT1G56612, AT1G56620, AT1G56630, AT1G56660, AT1G57540, AT1G57610, AT1G57700, AT1G57710, AT1G57720, AT1G57760, AT1G57775,
AT1G57790, AT1G57850, AT1G57906, AT1G58007, AT1G58060, AT1G58070, AT1G58090, AT1G58110, AT1G58242, AT1G58280, AT1G58400, AT1G58410, AT1G58420, AT1G58590, AT1G58602, AT1G59453, AT1G59535, AT1G59550, AT1G59630, AT1G59660, AT1G59690, AT1G59710, AT1G59790, AT1G59835, AT1G60000,
AT1G60010, AT1G60060, AT1G60070, AT1G60080, AT1G60130, AT1G60160, AT1G60230, AT1G60610, AT1G60640, AT1G60680, AT1G60783, AT1G60820, AT1G60890, AT1G60900, AT1G60990, AT1G61000, AT1G61060, AT1G61065, AT1G61080, AT1G61090, AT1G61095, AT1G61105, AT1G61160, AT1G61165, AT1G61170,
AT1G61180, AT1G61190, AT1G61230, AT1G61240, AT1G61255, AT1G61310, AT1G61320, AT1G61350, AT1G61370, AT1G61460, AT1G61470, AT1G61600, AT1G61660, AT1G61730, AT1G61750, AT1G61760, AT1G61840, AT1G61890, AT1G61920, AT1G61980, AT1G62030, AT1G62045, AT1G62060, AT1G62070, AT1G62085,
AT1G62120, AT1G62160, AT1G62170, AT1G62181, AT1G62210, AT1G62220, AT1G62250, AT1G62305, AT1G62310, AT1G62320, AT1G62330, AT1G62350, AT1G62420, AT1G62500, AT1G62510, AT1G62660, AT1G62780, AT1G62790, AT1G62840, AT1G62870, AT1G62880, AT1G63070, AT1G63080, AT1G63105, AT1G63110,
AT1G63205, AT1G63206, AT1G63220, AT1G63230, AT1G63240, AT1G63290, AT1G63295, AT1G63300, AT1G63410, AT1G63420, AT1G63430, AT1G63470, AT1G63480, AT1G63490, AT1G63510, AT1G63520, AT1G63535, AT1G63540, AT1G63570, AT1G63580, AT1G63640, AT1G63660, AT1G63720, AT1G63730, AT1G63740,
AT1G63810, AT1G63820, AT1G63830, AT1G63855, AT1G63950, AT1G63960, AT1G64050, AT1G64065, AT1G64140, AT1G64142, AT1G64150, AT1G64180, AT1G64235, AT1G64290, AT1G64295, AT1G64310, AT1G64330, AT1G64355, AT1G64380, AT1G64470, AT1G64540, AT1G64563, AT1G64610, AT1G64620, AT1G64625,
AT1G64680, AT1G64700, AT1G64760, AT1G64830, AT1G64840, AT1G64850, AT1G64870, AT1G64910, AT1G64920, AT1G65010, AT1G65032, AT1G65160, AT1G65220, AT1G65240, AT1G65250, AT1G65342, AT1G65370, AT1G65481, AT1G65483, AT1G65570, AT1G65690, AT1G65710, AT1G65720, AT1G65780, AT1G65810,
AT1G65830, AT1G65845, AT1G65850, AT1G65870, AT1G65900, AT1G65907, AT1G65920, AT1G66020, AT1G66070, AT1G66173, AT1G66235, AT1G66245, AT1G66250, AT1G66360, AT1G66420, AT1G66430, AT1G66450, AT1G66460, AT1G66480, AT1G66490, AT1G66500, AT1G66620, AT1G66720, AT1G66760, AT1G66790,
AT1G66855, AT1G66860, AT1G66880, AT1G66900, AT1G66940, AT1G67000, AT1G67050, AT1G67120, AT1G67190, AT1G67250, AT1G67270, AT1G67310, AT1G67325, AT1G67330, AT1G67340, AT1G67360, AT1G67520, AT1G67530, AT1G67590, AT1G67600, AT1G67623, AT1G67640, AT1G67650, AT1G67660, AT1G67720,
AT1G67780, AT1G67800, AT1G67850, AT1G67880, AT1G68070, AT1G68140, AT1G68160, AT1G68220, AT1G68230, AT1G68280, AT1G68330, AT1G68340, AT1G68350, AT1G68400, AT1G68410, AT1G68420, AT1G68430, AT1G68440, AT1G68470, AT1G68500, AT1G68552, AT1G68568, AT1G68710, AT1G68730, AT1G68780,
AT1G68810, AT1G68820, AT1G68850, AT1G68920, AT1G68935, AT1G68960, AT1G68970, AT1G68980, AT1G69020, AT1G69030, AT1G69060, AT1G69170, AT1G69250, AT1G69252, AT1G69290, AT1G69350, AT1G69360, AT1G69420, AT1G69460, AT1G69470, AT1G69485, AT1G69520, AT1G69570, AT1G69572, AT1G69580,
AT1G69587, AT1G69610, AT1G69650, AT1G69660, AT1G69680, AT1G69790, AT1G69818, AT1G69825, AT1G69840, AT1G69860, AT1G69890, AT1G69900, AT1G69910, AT1G69990, AT1G70000, AT1G70030, AT1G70040, AT1G70050, AT1G70110, AT1G70120, AT1G70130, AT1G70150, AT1G70185, AT1G70200, AT1G70209,
AT1G70250, AT1G70270, AT1G70280, AT1G70340, AT1G70380, AT1G70390, AT1G70400, AT1G70420, AT1G70430, AT1G70470, AT1G70480, AT1G70505, AT1G70550, AT1G70581, AT1G70740, AT1G70770, AT1G70780, AT1G70782, AT1G70810, AT1G70870, AT1G70944, AT1G70950, AT1G70960, AT1G70970, AT1G70985,
AT1G70990, AT1G71000, AT1G71015, AT1G71020, AT1G71110, AT1G71140, AT1G71360, AT1G71420, AT1G71430, AT1G71480, AT1G71528, AT1G71680, AT1G71690, AT1G71695, AT1G71700, AT1G71828, AT1G71866, AT1G71870, AT1G71900, AT1G71950, AT1G72010, AT1G72110, AT1G72120, AT1G72140, AT1G72141,
AT1G72210, AT1G72240, AT1G72416, AT1G72490, AT1G72500, AT1G72570, AT1G72580, AT1G72590, AT1G72600, AT1G72700, AT1G72720, AT1G72790, AT1G72800, AT1G72860, AT1G72890, AT1G72920, AT1G72950, AT1G72960, AT1G73066, AT1G73110, AT1G73120, AT1G73130, AT1G73380, AT1G73390, AT1G73440,
AT1G73610, AT1G73620, AT1G73660, AT1G73760, AT1G73770, AT1G73780, AT1G73850, AT1G73875, AT1G73890, AT1G73900, AT1G73950, AT1G74010, AT1G74120, AT1G74150, AT1G74410, AT1G74440, AT1G74448, AT1G74450, AT1G74510, AT1G74545, AT1G74580, AT1G74630, AT1G74680, AT1G74790, AT1G74800,
AT1G74860, AT1G75050, AT1G75060, AT1G75070, AT1G75170, AT1G75230, AT1G75260, AT1G75295, AT1G75340, AT1G75360, AT1G75388, AT1G75400, AT1G75490, AT1G75620, AT1G75710, AT1G75717, AT1G75740, AT1G75760, AT1G75800, AT1G75810, AT1G75890, AT1G75891, AT1G75900, AT1G75970, AT1G75980,
AT1G76065, AT1G76070, AT1G76110, AT1G76120, AT1G76140, AT1G76190, AT1G76210, AT1G76250, AT1G76270, AT1G76280, AT1G76360, AT1G76380, AT1G76405, AT1G76440, AT1G76450, AT1G76550, AT1G76580, AT1G76590, AT1G76610, AT1G76620, AT1G76660, AT1G76700, AT1G76800, AT1G76880, AT1G76892,
AT1G76910, AT1G76994, AT1G77020, AT1G77040, AT1G77060, AT1G77145, AT1G77150, AT1G77160, AT1G77220, AT1G77290, AT1G77310, AT1G77400, AT1G77405, AT1G77460, AT1G77480, AT1G77500, AT1G77525, AT1G77530, AT1G77560, AT1G77580, AT1G77600, AT1G77655, AT1G77670, AT1G77680, AT1G77700,
AT1G77750, AT1G77780, AT1G77800, AT1G77810, AT1G77830, AT1G77840, AT1G77880, AT1G77885, AT1G77890, AT1G77930, AT1G77940, AT1G77992, AT1G78010, AT1G78110, AT1G78180, AT1G78190, AT1G78200, AT1G78250, AT1G78265, AT1G78310, AT1G78410, AT1G78450, AT1G78480, AT1G78500, AT1G78520,
AT1G78530, AT1G78720, AT1G78730, AT1G78810, AT1G78820, AT1G78850, AT1G78860, AT1G78865, AT1G78880, AT1G78882, AT1G78890, AT1G78940, AT1G79020, AT1G79030, AT1G79170, AT1G79260, AT1G79420, AT1G79480, AT1G79510, AT1G79520, AT1G79640, AT1G79780, AT1G79970, AT1G79980, AT1G79990,
AT1G80000, AT1G80120, AT1G80133, AT1G80170, AT1G80220, AT1G80245, AT1G80280, AT1G80325, AT1G80360, AT1G80430, AT1G80450, AT1G80510, AT1G80520, AT1G80530, AT1G80540, AT1G80580, AT1G80630, AT1G80640, AT1G80690, AT1G80700, AT1G80720, AT1G80810, AT1G80831, AT1G80870, AT1G80930,
AT1G80940, AT2G01023, AT2G01210, AT2G01220, AT2G01275, AT2G01370, AT2G01410, AT2G01422, AT2G01460, AT2G01480, AT2G01580, AT2G01630, AT2G01640, AT2G01680, AT2G01710, AT2G01780, AT2G01818, AT2G01820, AT2G01913, AT2G01970, AT2G01990, AT2G02290, AT2G02400, AT2G02410, AT2G02515,
AT2G02520, AT2G02600, AT2G02650, AT2G02700, AT2G02720, AT2G02870, AT2G02880, AT2G02890, AT2G02900, AT2G02910, AT2G03000, AT2G03180, AT2G03250, AT2G03260, AT2G03270, AT2G03360, AT2G03410, AT2G03470, AT2G03500, AT2G03505, AT2G03560, AT2G03580, AT2G03630, AT2G03740, AT2G03770,
AT2G03780, AT2G03810, AT2G03821, AT2G03822, AT2G03931, AT2G03932, AT2G03933, AT2G03936, AT2G03937, AT2G03938, AT2G03955, AT2G03980, AT2G04020, AT2G04037, AT2G04045, AT2G04050, AT2G04070, AT2G04090, AT2G04230, AT2G04235, AT2G04305, AT2G04370, AT2G04380, AT2G04500, AT2G04675,
AT2G04750, AT2G04925, AT2G05050, AT2G05260, AT2G05270, AT2G05294, AT2G05330, AT2G05360, AT2G05370, AT2G05420, AT2G05580, AT2G05632, AT2G05645, AT2G05720, AT2G05760, AT2G05786, AT2G05790, AT2G05830, AT2G05910, AT2G05914, AT2G05920, AT2G06020, AT2G06090, AT2G06095, AT2G06420,
AT2G06500, AT2G06555, AT2G06562, AT2G07042, AT2G07120, AT2G07170, AT2G07190, AT2G07215, AT2G07360, AT2G07362, AT2G07687, AT2G10020, AT2G10537, AT2G10550, AT2G10965, AT2G10975, AT2G11620, AT2G11623, AT2G12461, AT2G12475, AT2G12557, AT2G12875, AT2G12945, AT2G13295, AT2G13350,
AT2G13450, AT2G13463, AT2G13500, AT2G13630, AT2G13690, AT2G13720, AT2G13840, AT2G13900, AT2G14045, AT2G14060, AT2G14070, AT2G14160, AT2G14247, AT2G14270, AT2G14288, AT2G14289, AT2G14290, AT2G14390, AT2G14440, AT2G14690, AT2G14692, AT2G14810, AT2G14830, AT2G14835, AT2G14900,
AT2G15170, AT2G15240, AT2G15270, AT2G15292, AT2G15320, AT2G15325, AT2G15340, AT2G15345, AT2G15440, AT2G15555, AT2G15590, AT2G15730, AT2G15760, AT2G15830, AT2G15980, AT2G16005, AT2G16018, AT2G16019, AT2G16020, AT2G16050, AT2G16200, AT2G16210, AT2G16220, AT2G16230, AT2G16240,
AT2G16245, AT2G16250, AT2G16300, AT2G16340, AT2G16405, AT2G16575, AT2G16592, AT2G16630, AT2G16710, AT2G16750, AT2G16835, AT2G16880, AT2G16881, AT2G16955, AT2G16960, AT2G16980, AT2G16990, AT2G17036, AT2G17050, AT2G17060, AT2G17110, AT2G17140, AT2G17305, AT2G17320, AT2G17442,
AT2G17525, AT2G17530, AT2G17540, AT2G17650, AT2G17723, AT2G17760, AT2G17810, AT2G17845, AT2G17860, AT2G17880, AT2G17920, AT2G17990, AT2G18070, AT2G18140, AT2G18150, AT2G18162, AT2G18180, AT2G18190, AT2G18193, AT2G18220, AT2G18240, AT2G18360, AT2G18370, AT2G18400, AT2G18410,
AT2G18465, AT2G18480, AT2G18530, AT2G18570, AT2G18590, AT2G18600, AT2G18630, AT2G18670, AT2G18690, AT2G18740, AT2G18750, AT2G18770, AT2G18780, AT2G18876, AT2G18890, AT2G18910, AT2G18920, AT2G18930, AT2G18938, AT2G19010, AT2G19080, AT2G19090, AT2G19120, AT2G19146, AT2G19160,
AT2G19180, AT2G19210, AT2G19290, AT2G19300, AT2G19350, AT2G19360, AT2G19400, AT2G19420, AT2G19440, AT2G19460, AT2G19540, AT2G19572, AT2G19582, AT2G19610, AT2G19650, AT2G19700, AT2G19710, AT2G19790, AT2G19796, AT2G19802, AT2G19850, AT2G19880, AT2G19970, AT2G20010, AT2G20030,
AT2G20050, AT2G20060, AT2G20080, AT2G20100, AT2G20142, AT2G20170, AT2G20320, AT2G20463, AT2G20595, AT2G20597, AT2G20613, AT2G20616, AT2G20618, AT2G20620, AT2G20625, AT2G20650, AT2G20690, AT2G20721, AT2G20722, AT2G20723, AT2G20725, AT2G20740, AT2G20780, AT2G20784, AT2G20805,
AT2G20835, AT2G21080, AT2G21130, AT2G21185, AT2G21188, AT2G21210, AT2G21220, AT2G21300, AT2G21420, AT2G21550, AT2G21640, AT2G21655, AT2G21670, AT2G21680, AT2G21860, AT2G21920, AT2G22050, AT2G22070, AT2G22080, AT2G22160, AT2G22201, AT2G22270, AT2G22345, AT2G22426, AT2G22460,
AT2G22482, AT2G22510, AT2G22520, AT2G22580, AT2G22600, AT2G22660, AT2G22720, AT2G22730, AT2G22760, AT2G22790, AT2G22795, AT2G22930, AT2G22941, AT2G22942, AT2G23118, AT2G23120, AT2G23142, AT2G23160, AT2G23321, AT2G23360, AT2G23440, AT2G23450, AT2G23520, AT2G23530, AT2G23672
